Organism: Mus musculus
Source: MSigDB 2026.2.Mm, GO biological process

Members (14):
- Slc35a1 (solute carrier family 35 (CMP-sialic acid transporter), member 1)
- Slc35a2 (solute carrier family 35 (UDP-galactose transporter), member A2)
- Slc35a3 (solute carrier family 35 (UDP-N-acetylglucosamine (UDP-GlcNAc) transporter), member 3)
- Slc35a4 (solute carrier family 35, member A4)
- Slc35a5 (solute carrier family 35, member A5)
- Slc35b1 (solute carrier family 35, member B1)
- Slc35b4 (solute carrier family 35, member B4)
- Slc35c1 (solute carrier family 35, member C1)
- Slc35c2
- Slc35d1 (solute carrier family 35 (UDP-glucuronic acid/UDP-N-acetylgalactosamine dual transporter), member D1)
- Slc35d2 (solute carrier family 35, member D2)
- Slc35d3 (solute carrier family 35, member D3)
- Slc35g3 (solute carrier family 35, member G3)
- Tmem241

Set: GOBP_NUCLEOTIDE_SUGAR_TRANSMEMBRANE_TRANSPORT
nucleotide-sugar transmembrane transport
Exact source: GO:0015780
